Organism: Homo sapiens
Source: Human Protein Atlas

Genes (78):
- KCNK9 (potassium two pore domain channel subfamily K member 9)
- DHDDS (dehydrodolichyl diphosphate synthase subunit)
- C20orf204 (chromosome 20 open reading frame 204)
- PRSS51 (serine protease 51)
- ZIC1 (Zic family zinc finger 1)
- SRGAP2B (SLIT-ROBO Rho GTPase activating protein 2B)
- ZIC4 (Zic family zinc finger 4)
- NRG4 (neuregulin 4)
- TLX3 (T cell leukemia homeobox 3)
- TRBV20OR9-2 (T cell receptor beta variable 20/OR9-2 (non-functional))
- AKAIN1 (A-kinase anchor inhibitor 1)
- CBLN1 (cerebellin 1 precursor)
- RAC3 (Rac family small GTPase 3)
- EN2 (engrailed homeobox 2)
- CDR2L (cerebellar degeneration related protein 2 like)
- ZIC2 (Zic family zinc finger 2)
- CRTAM (cytotoxic and regulatory T cell molecule)
- BLACAT1 (BLACAT1 overlapping LEMD1 locus)
- CADPS2 (calcium dependent secretion activator 2)
- MDGA1 (MAM domain containing glycosylphosphatidylinositol anchor 1)
- UNCX (UNC homeobox)
- PCDHA9 (protocadherin alpha 9)
- FGF3 (fibroblast growth factor 3)
- SPMIP1 (sperm microtubule inner protein 1)
- ZNF521 (zinc finger protein 521)
- CACNA1A (calcium voltage-gated channel subunit alpha1 A)
- MPP3 (MAGUK p55 scaffold protein 3)
- PCDHA7 (protocadherin alpha 7)
- ZIC5 (Zic family zinc finger 5)
- SKOR1 (SKI family transcriptional corepressor 1)
- HPCAL1 (hippocalcin like 1)
- HES7 (hes family bHLH transcription factor 7)
- CRHR1 (corticotropin releasing hormone receptor 1)
- SLC1A6 (solute carrier family 1 member 6)
- LHX1 (LIM homeobox 1)
- GABRA6 (gamma-aminobutyric acid type A receptor subunit alpha6)
- CARMIL3 (capping protein regulator and myosin 1 linker 3)
- MMP24 (matrix metallopeptidase 24)
- BRICD5 (BRICHOS domain containing 5)
- MAP1LC3B2 (microtubule associated protein 1 light chain 3 beta 2)
- ARHGEF33 (Rho guanine nucleotide exchange factor 33)
- KLHL3 (kelch like family member 3)
- ZFYVE28 (zinc finger FYVE-type containing 28)
- TIAM1 (TIAM Rac1 associated GEF 1)
- CCNJL (cyclin J like)
- PCDHA2 (protocadherin alpha 2)
- FGF5 (fibroblast growth factor 5)
- TMEM81 (transmembrane protein 81)
- PRR35 (proline rich 35)
- FAT2 (FAT atypical cadherin 2)
- KCTD2 (potassium channel tetramerization domain containing 2)
- COL11A2 (collagen type XI alpha 2 chain)
- MTCL2 (microtubule crosslinking factor 2)
- SLC22A31 (solute carrier family 22 member 31)
- NRIP2 (nuclear receptor interacting protein 2)
- ANKRD13B (ankyrin repeat domain 13B)
- CCDC175 (coiled-coil domain containing 175)
- FOXD4 (forkhead box D4)
- PTH2 (parathyroid hormone 2)
- ASIC3 (acid sensing ion channel subunit 3)
- PLK5 (polo like kinase 5 (inactive))
- SFI1 (SFI1 centrin binding protein)
- WFIKKN1 (WAP, follistatin/kazal, immunoglobulin, kunitz and netrin domain containing 1)
- BARHL1 (BarH like homeobox 1)
- MAPK8IP3 (mitogen-activated protein kinase 8 interacting protein 3)
- TFAP2E (transcription factor AP-2 epsilon)
- SHISA8 (shisa family member 8)
- CLDN9 (claudin 9)
- MCF2L (MCF.2 cell line derived transforming sequence like)
- GRID2IP (Grid2 interacting protein)
- CBLN3 (cerebellin 3 precursor)
- ULBP1 (UL16 binding protein 1)
- CNPY1 (canopy FGF signaling regulator 1)
- ZNF821 (zinc finger protein 821)
- GRM4 (glutamate metabotropic receptor 4)
- BARHL2 (BarH like homeobox 2)
- IL11 (interleukin 11)
- ZP2 (zona pellucida glycoprotein 2)

Gene class: Tissue expression cluster 71: Cerebellum - Nervous system development
